Disease: biotin-responsive basal ganglia disease
Species: Homo sapiens
Database: GenCC gene-disease validity submissions
Identifier: MONDO:0011841

Genes (1):
- SLC19A3 (solute carrier family 19 member 3): strong (autosomal recessive, Genomics England PanelApp); strong (autosomal recessive, Labcorp Genetics (formerly Invitae)) PMID:20065143 PMID:23423671; supportive (autosomal recessive, Orphanet) PMID:24260777; strong (autosomal recessive, PanelApp Australia) PMID:15871139 PMID:20065143; 1 more
